Glycogen storage disease due to phosphoglycerate mutase deficiency ORPHA:97234
Homo sapiens, Enrichr library Orphanet Augmented 2021

Set type: genes associated with a disease
Resource: http://www.orphadata.org/

Genes (101):
- ACTA1 (actin alpha 1, skeletal muscle)
- ACTC1 (actin alpha cardiac muscle 1)
- ACTN2 (actinin alpha 2)
- ACTN3 (actinin alpha 3)
- ADCY5 (adenylate cyclase 5)
- ALPK3 (alpha kinase 3)
- APOBEC2 (apolipoprotein B mRNA editing enzyme catalytic subunit 2)
- AQP4 (aquaporin 4)
- ASB10 (ankyrin repeat and SOCS box containing 10)
- ASB5 (ankyrin repeat and SOCS box containing 5)
- ATP1A2 (ATPase Na+/K+ transporting subunit alpha 2)
- C10orf71 (chromosome 10 open reading frame 71)
- C14orf180 (chromosome 14 open reading frame 180)
- CACNA1S (calcium voltage-gated channel subunit alpha1 S)
- CACNG1 (calcium voltage-gated channel auxiliary subunit gamma 1)
- CAND2 (cullin associated and neddylation dissociated 2 (putative))
- CASQ1 (calsequestrin 1)
- CASQ2 (calsequestrin 2)
- CKM (creatine kinase, M-type)
- CKMT2 (creatine kinase, mitochondrial 2)
- CNTFR (ciliary neurotrophic factor receptor)
- COX6A2 (cytochrome c oxidase subunit 6A2)
- CSRP3 (cysteine and glycine rich protein 3)
- CTNNA3 (catenin alpha 3)
- DES (desmin)
- DHRS7C (dehydrogenase/reductase 7C)
- DUSP26 (dual specificity phosphatase 26)
- FABP3 (fatty acid binding protein 3)
- FITM1 (fat storage inducing transmembrane protein 1)
- FNDC5 (fibronectin type III domain containing 5)
- FXYD1 (FXYD domain containing ion transport regulator 1)
- HHATL (hedgehog acyltransferase like)
- HJV (hemojuvelin BMP co-receptor)
- HRC (histidine rich calcium binding protein)
- HSPB2 (heat shock protein family B (small) member 2)
- HSPB3 (heat shock protein family B (small) member 3)
- IP6K3 (inositol hexakisphosphate kinase 3)
- ITGA7 (integrin subunit alpha 7)
- KBTBD13 (kelch repeat and BTB domain containing 13)
- KCNA5 (potassium voltage-gated channel subfamily A member 5)
- KLHL38 (kelch like family member 38)
- KLHL40 (kelch like family member 40)
- KLHL41 (kelch like family member 41)
- LDB3 (LIM domain binding 3)
- LGI4 (leucine rich repeat LGI family member 4)
- LMOD2 (leiomodin 2)
- LRRC14B (leucine rich repeat containing 14B)
- LRRC30 (leucine rich repeat containing 30)
- MUSTN1 (musculoskeletal, embryonic nuclear protein 1)
- MYADML2 (myeloid associated differentiation marker like 2)
- MYBPC1 (myosin binding protein C1)
- MYF6 (myogenic factor 6)
- MYH2 (myosin heavy chain 2)
- MYH6 (myosin heavy chain 6)
- MYH7 (myosin heavy chain 7)
- MYH7B (myosin heavy chain 7B)
- MYL1 (myosin light chain 1)
- MYL2 (myosin light chain 2)
- MYL3 (myosin light chain 3)
- MYOM1 (myomesin 1)
- MYOZ1 (myozenin 1)
- MYOZ2 (myozenin 2)
- NDRG2 (NDRG family member 2)
- NMRK2 (nicotinamide riboside kinase 2)
- NRAP (nebulin related anchoring protein)
- NT5C1A (5'-nucleotidase, cytosolic IA)
- PEBP4 (phosphatidylethanolamine binding protein 4)
- PGAM2 (phosphoglycerate mutase 2)
- PLPP7 (phospholipid phosphatase 7 (inactive))
- PPP1R1A (protein phosphatase 1 regulatory inhibitor subunit 1A)
- PPP1R3A (protein phosphatase 1 regulatory subunit 3A)
- PRSS42P (serine protease 42, pseudogene)
- PRSS44P (serine protease 44, pseudogene)
- PRSS45P (serine protease 45, pseudogene)
- PRSS50 (serine protease 50)
- PYGM (glycogen phosphorylase, muscle associated)
- RASL12 (RAS like family 12)
- RBFOX1 (RNA binding fox-1 homolog 1)
- RCAN2 (regulator of calcineurin 2)
- RPL7P3 (ribosomal protein L7 pseudogene 3)
- RXRG (retinoid X receptor gamma)
- SEMA6C (semaphorin 6C)
- SGCA (sarcoglycan alpha)
- SH3BGR (SH3 domain binding glutamate rich protein)
- SLC25A4 (solute carrier family 25 member 4)
- SLN (sarcolipin)
- SMCO1 (single-pass membrane protein with coiled-coil domains 1)
- SMPX (small muscle protein X-linked)
- SMYD1 (SET and MYND domain containing 1)
- SNTA1 (syntrophin alpha 1)
- SRL (sarcalumenin)
- STYXL2 (serine/threonine/tyrosine interacting like 2)
- TCAP (titin-cap)
- THBS4 (thrombospondin 4)
- TNNC1 (troponin C1, slow skeletal and cardiac type)
- TNNI3K (TNNI3 interacting kinase)
- TRDN (triadin)
- TRIM54 (tripartite motif containing 54)
- TRIM63 (tripartite motif containing 63)
- UNC45B (unc-45 myosin chaperone B)
- YIPF7 (Yip1 domain family member 7)
